# MP_ABNORMAL_VAGINA_SIZE

Organism: Mus musculus
Source: MSigDB 2026.2.Mm, Mammalian Phenotype Ontology

anomaly in the size of the female reproductive canal located between the uterus and the vulva

Members (9):
- Esr1 (estrogen receptor 1 (alpha))
- Fas (Fas cell surface death receptor)
- Fshr (follicle stimulating hormone receptor)
- Hoxa13 (homeobox A13)
- Kiss1r (KISS1 receptor)
- Lhx9 (LIM homeobox protein 9)
- Nr2c2 (nuclear receptor subfamily 2, group C, member 2)
- Prokr2 (prokineticin receptor 2)
- Tnf (tumor necrosis factor)

Exact source: MP:0008977
